Set: Chromosome 10q partial trisomy
Species: Homo sapiens
Database: Enrichr library Rare Diseases AutoRIF ARCHS4 Predictions
Set type: genes associated with a disease
Resource: https://amp.pharm.mssm.edu/geneshot/

Genes (200):
DOT1L, PNPLA6, NEURL4, FBXL6, GAK, PTPN23, SCAF1, PPAN-P2RY11, GADD45B, IRAK2, NFKB1, MED25, AMDHD2, PLEKHM2, TNRC18, SGSM2, NCOR2, ZNF710, TFE3, ARID5A, PPP1R12C, CD40, MGRN1, CIC, SART1,
CCDC71, PHRF1, LENG8, LILRB2, EPOP, MIB2, SYMPK, TRAF3, GNAI2, SCRIB, IFIH1, HELZ2, LILRB1, GRAMD1A, MED15, MAFG, DHX58, SLC43A2, AKT1S1, RAPGEF1, SH3BP1, MGAT1, STRN4, CTSZ, TRIP10,
SORBS3, TAP1, RELB, USF2, DCAF15, TRBV19, RNH1, TNFRSF14, IRF5, MSC, AP5B1, EML3, ICAM1, SLC4A2, MMP19, GPR84, AP004290.1, GRN, NIPAL4, MVP, DPP7, EHD1, SLC2A6, ERF, KDM6B,
SLAMF7, TNFRSF1B, VASP, PML, PPARD, TESK1, STK40, GNB2, HDAC10, DNM2, SNRNP70, CD274, TYMP, OGFR, BCL3, ZMIZ2, MAN2B1, RHBDF2, PLAUR, RAB35, PIM3, CAPN15, TNF, ZNF316, TYK2,
UPF1, SEPTIN9, TNIP1, ZNF865, TMEM63B, MAPKAPK2, INPPL1, NECTIN2, METRNL, TAOK2, STAT6, ATXN2L, SLC38A10, CHMP4B, LAMP1, PARP12, SLC39A13, ARHGEF2, REXO1, NFKBIE, PIK3R5, MAN2C1, IL27, AF196972.3, SLAMF1,
FURIN, GPR132, AF241726.2, SRC, MYO9B, UNC93B1, IER3, TRIM25, N4BP1, TNFAIP2, CLCN7, NACC1, CH507-9B2.1, INTS1, ELL, KRT8P30, PFKFB3, TICAM1, FBRS, TOM1, NINJ1, INF2, CEBPB, SDF4, SOCS3,
ADORA2A, MAP3K11, CLASRP, MAFK, PPP1R9B, LILRB4, XAB2, DRAM1, CRTC2, PARP10, ARFGAP1, RNF19B, TRAF1, IL10, SPHK1, CCDC9, NAGLU, SLC15A3, RP11-242D8.3, TCIRG1, NUCB1, TSPAN4, SUSD6, CSNK1G2, ABCD1,
MOGS, ZMYND15, CARM1, KCNN4, AP5Z1, FBXL19, TAF1C, AMPD3, SOCS1, ZC3H12A, GAA, TNFSF9, DUSP5, BAX, ANAPC2, TMEM259, LMF2, ZSWIM8, IL1RN, GRINA, ARHGEF11, SOD2, SBNO2, PLXNB2, WDR81
